Organism: Aspergillus nidulans FGSC A4
Source: Gene Ontology annotations
Aspect: biological process
Evidence codes: IBA biological aspect of ancestor; IEA electronic annotation

Genes annotated directly (3):
- amcA (protein amc-1): involved in, IBA; IEA
- ANIA_04250 (putative mitochondrial carrier protein (Ymc1)): involved in, IBA
- ANIA_07671 (putative mitochondrial carrier protein): involved in, IBA

GO term: mitochondrial L-ornithine transmembrane transport
The process in which L-ornithine is transported across a mitochondrial membrane, into or out of the mitochondrion.
Identifier: GO:1990575
Parent terms: is a L-ornithine transmembrane transport; is a mitochondrial transmembrane transport
